# hematopoietic stem cell homeostasis

Organism: Sus scrofa
Source: Gene Ontology annotations
Aspect: biological process
Evidence codes: IEA electronic annotation

Any biological process involved in the maintenance of the steady-state number of hematopoietic stem cells within a population of cells.

Genes annotated directly: involved in, IEA (4):
- ZNHIT1 (zinc finger HIT-type containing 1)
- CCN3 (cellular communication network factor 3)
- UBAP2 (ubiquitin associated protein 2)
- UBAP2L (ubiquitin associated protein 2 like)

Identifier: GO:0061484
Parent terms: is a homeostasis of number of cells
